Gene list: Chlordiazepoxide
Species: Homo sapiens
Database: Harmonizome dataset HMDB Metabolites of Enzymes
Description: A benzodiazepine that is 3H-1,4-benzodiazepine 4-oxide substituted by a chloro group at position 7, a phenyl group at position 5 and a methylamino group at position 2. (Chemical Entities of Biological Interest Ontology, CHEBI_3611)
Link: http://www.hmdb.ca/metabolites/HMDB14618
Set type: metabolite
Association: protein-metabolite associations by manual literature curation
Measurement: association by literature curation

Genes (21):
GABRB2, GABRR2, GABRB3, CYP3A4, GABRA2, GABRG2, GABRA3, GABRD, GABRG3, GABRA5, GABRA1, GABRP, GABRR3, GABRA4, GABRA6, GABRB1, GABRQ, GABRR1, GABRG1, CYP2D6, GABRE
